Organism: Homo sapiens
Source: Harmonizome dataset Pathway Commons Protein-Protein Interactions
Set type: interacting protein
Association: protein-protein associations from low-throughput or high-throughput protein-protein interaction data
Measurement: association by data aggregation

Genes (616):
ITGB1, CILK1, PRKACA, HSPD1, MSH2, TNPO2, TUBB3, CYRIA, SRC, GIT2, PDHA1, KIF5A, DDB1, TRAPPC3, XRCC5, CHI3L1, VPS4B, SMAD3, DNAJA1, VPS35, CNOT11, COPB1, CTPS2, DOCK9, TTC7A,
PSMC5, RSRC2, ATP6V1A, DKC1, SH2D1A, CFL1, IPO9, GNA12, MYC, MCM4, MTA2, PDCD6IP, EEF2, PRKCD, LRPPRC, M6PR, GART, USP15, ADAM15, MYO1F, UQCRC2, PTGFRN, AFG3L2, DTX3L, EPB41L5,
CKAP4, DOCK8, PPP2R2A, IKBKB, ARHGEF2, ITCH, SHANK2, RHOBTB2, ACTG2, NCSTN, EIF4A1, RACK1, AIMP1, ITGB2, PJA1, CHMP4B, LAD1, WASHC3, RPL3, PSMD6, RALB, CAT, NCAPG, QARS, SFXN3,
THRAP3, FIP1L1, CD244, LANCL1, CARD9, EIF4A2, NONO, PSPC1, ATAD3A, COPE, SIK3, TUFM, IPO7, CYFIP2, PPAN, ZC3H18, RAC3, NCK1, VAV2, CLDN3, SPTBN1, MYH9, KCTD12, VSNL1, TUBB1,
ATP6V1H, TMPO, EEF1G, EIF4G1, SEPTIN9, HSP90AB4P, SEPTIN7, PSMD13, SPTAN1, TCP1, VDAC2, RAC2, TECR, ATAD1, ITGB4, SRP72, ATG7, TUBB8, RRM1, RARS1, EIF3D, VARS1, PAK3, ATP1A4, PRKACB,
MYO1D, KIF5B, WWP2, ERGIC3, ANXA11, CLGN, PRR4, ABCD1, YES1, ZWILCH, ABLIM3, E2F1, DHX9, ZMPSTE24, NUCLEOLIN, WASHC5, RHOT2, HLA-A, CCT3, PSMD12, LZTS2, PPP1CC, ACLY, MARVELD2, ACOT8,
ACTN3, NIBAN1, DNM1L, MIOS, AP3S1, ALAD, DYRK1A, PKP3, PRMT5, ESYT2, RHOA, MCM6, OGDHL, NHERF2, XPO4, EIF3H, RBBP4, FLNA, STAT3, IPO8, GNAS, LRRC8C, HSPA1B, NCK2, PRKDC,
OPA1, DNM2, CDK11A, ATP4A, KPNB1, YWHAG, OGDH, CDC42BPB, SLC25A12, MYH14, CDC42, ACTN4, GNAL, KTN1, PTPN6, G3BP1, SLC25A13, SARNP, CSDE1, PSMD3, CAMK2G, ATP2A1, DNAJC9, SEC23B, RHOD,
SYNCRIP, ATP2A2, ERBIN, HACD3, ACTN2, PSMC4, KHSRP, PHGDH, RBM14, EIF4G3, PPA2, AHNAK, LRRC57, PSMD1, JUP, MX1, MAPK1, HADHB, IFIT5, LARS1, HNRNPR, CTNNA1, ADD3, CORO7, CAPZA1,
GNAI3, JCAD, RNPEP, LCP1, CTNNB1, PFKL, CCT6A, EFTUD2, MYL6, RAB1A, SLK, ELMO2, ALG3, PRKAG1, CD9, PCBP1, PPM1E, CALM1, SDHA, SMURF1, RPS6KA2, BZW2, PLOD1, RANGAP1, WASHC2C,
ATP1A2, GTF3C2, PSMD2, LARP7, ACTB, SNX2, RHOV, SMURF2, LMAN2, DHX8, ITGA2, CUL4B, MARS1, ATXN10, ITGA6, RAB11FIP5, WDR77, GNAO1, LSR, CPT1A, CHD8, CD46, HSP90AA4P, SLC1A5, RHOB,
CPSF6, GFPT1, RAB5C, NUP88, DHCR7, UTP18, ERLIN1, SIPA1L1, NOP2, FLNB, SACK1G, RAB21, U2AF2, DNM3, DDOST, PLXNB2, IKBIP, SSRP1, XPOT, HSP90B1, PRMT1, CUL4A, PPM1F, CARS1, PSMD11,
PSMD7, DARS1, AP1B1, RPLP0, GNAT3, OPLAH, CYFIP1, ATXN2L, IPO5, SRP68, HADHA, SAMHD1, WDR43, SEPTIN2, NAA10, SHANK1, ACTG1, CSNK1D, BUB3, ATP2B3, SDAD1, DCAF7, ATAD3C, XPO7, PLEC,
CSTF3, HSP90AB2P, ALDH1L2, SERPINB8, CCT8, MSN, TARS1, CSE1L, FKBP8, PDHB, LEMD3, PPP2CB, COPB2, ATP2B4, RNH1, PABPC1, HSP90AB1, AP2B1, AHCY, CTPS1, MAGED2, LPCAT1, HNRNPD, DYNC1I2, SCRIB,
NCKIPSD, NOMO1, LMNB1, MATR3, GMPS, LRRK2, PRKCG, RAB8A, SRP14, HAT1, NAA15, FLNC, IQSEC1, TRIM28, SRP54, GRB2, AP3D1, MAP4, RHOBTB1, MYO1E, DPYSL2, PSMD14, EZR, TRIP13, TUBB4A,
POLD1, DYNC1LI2, CSK, IRS1, SMAD4, PAK1, GIT1, EEF1D, UBA1, ATP5F1B, SERPINH1, SURF4, IDH1, SNTB2, HEATR3, PSMC3, CYRIB, EXOSC9, TRAP1, ANXA6, CLTC, SCCPDH, RHOF, SH3BP1, IQGAP2,
CBL, GRK3, GNAI2, IMPDH2, XRN2, PPP1R12A, C1orf116, TNPO1, DDX3X, DYNC1LI1, RDX, RAB11A, ITGA3, PPP1CA, SQOR, EXOC5, CDC37, MYL12A, OLA1, ATP2A3, PKP2, CNOT3, MOGS, ERLIN2, MCM7,
RPRD1B, AKT1, SART3, CANX, PRPF3, ACTN1, FAF2, CASK, NOP56, PSMC6, FBXO28, CAND1, NEK9, RGS7, GFPT2, COLGALT1, ILF3, ZNF185, SLC7A5, USP39, SRPRA, PXN, COPG1, CDK1, ATP1A1,
ARF5, RAC1, CBLB, YY1, DCTN2, FYN, PTK2B, CERS2, CPNE1, HLA-B, SLC25A24, ATP2B2, EIF3B, LMNA, APEH, PTK2, CAMK2D, PDIA6, RHOH, STXBP2, AP3B1, XRCC4, RPS6KA1, DDX21, ST6GAL2,
PCBP2, LRCH1, EPB41L2, RPS6KA3, DLST, ARHGAP4, TUBAL3, SHANK3, ATP6V1B2, TIMM50, VCP, IQGAP1, HSPA9, MYO1C, CCT5, RHOU, IDH2, CTNND1, HNRNPH1, EIF3F, KARS1, PLS1, DDX51, ATL3, CD44,
RHOT1, SUN2, SMAD1, EML4, OTULINL, FAR1, PFKP, GALK1, DNAJA2, COPZ1, ADK, SEC63, CCT7, NDUFS1, SMAD2, IMMT, SF3A1, PLIN3, BABAM2, KLC1, BCLAF1, STT3B, CD81, PAK2, UBC,
PPT1, PAICS, RAB7A, CAP1, NACA, RHOC, TPP1, RBM39, TGFBR2, MYL6B, LYN, DHCR24, DNM1, CNOT10, LPCAT2, RHOG, FEN1, MARCKSL1, CCT2, IKBKG, LMNB2, ILKAP, UBA7, ATP2B1, GRK2,
STX3, DYRK1B, ALDH2, RAB5B, HSP90AA1, SCFD2, TPD52, PABPC4, SCAMP3, RHOJ, YTHDF2, SMARCB1, MCM2, BAG6, ZFYVE9, PABPC3, LDHA, MAX, AARS1, RABL6, COPG2, LRRFIP1, SNW1, XPO1, GET4,
XRCC6, CAPN2, FDFT1, BUD13, GNA13, NSF, PLAA, RPL4, GARS1, TAF1, ESYT1, PPP1CB, HSP90AA2P, FASN, SEPTIN11, COPA, HNRNPM, SCYL1, UBE3C, ALDH18A1, HARS1, WASHC4, WAS, USP7, KIF5C,
RHOQ, PRRC1, ATP1A3, LIMA1, ABO, NRDC, CNN2, PLS3, AGPAT5, IARS1, ARHGEF6, CTTN, DHX15, SLC3A2, NCKAP1L, ARF1

Set: ARHGEF7
Rho guanine nucleotide exchange factor (GEF) 7. Rho GTPases play a fundamental role in numerous cellular processes triggered by extracellular stimuli that work through G protein coupled receptors. The encoded protein belongs to a family of cytoplasmic proteins that activate the Ras-like family of Rho proteins by exchanging bound GDP for GTP. It forms a complex with the small GTP binding protein Rac1 and recruits Rac1 to membrane ruffles and to focal adhesions. This protein can induce membrane ruffling. Multiple alternatively spliced transcript variants encoding different isoforms have been described for this gene. [provided by RefSeq, Jul 2008] (NCBI Entrez Gene Database, 8874)
Link: http://www.ncbi.nlm.nih.gov/gene/8874
